DNA replication checkpoint (GO:0000076)
Drosophila melanogaster, FlyEnrichr library GO Biological Process 2018

Set type: genes annotated to a Gene Ontology biological process

Genes (17):
Hus1-like, mus304, grp, Dsor1, CG10336, timeout, tim, Cdc6, Rad9, nej, Rad17, dup, Orc1, Claspin, RfC4, mus101, mei-41
